# BVES-AS1

Organism: Homo sapiens
Source: miEAA, miRTarBase mature

microRNAs (1):
- hsa-miR-335-5p
